Organism: Drosophila melanogaster
Source: Alliance of Genome Resources disease annotations
Evidence codes: IEA electronic annotation

Associated genes (1):
- uex (unextended): implicated via orthology, IEA based on CNNM4 (Hsa)

Disease: Jalili syndrome
A syndrome characterized by amelogenesis imperfecta and cone-rod retinal dystrophy that has material basis in homozygous or compound heterozygous mutation in CNNM4 on chromosome 2q11.2.
Identifier: DOID:0111404
Synonyms: cone rod dystrophy-amelogenesis imperfecta; cone rod dystrophy-amelogenesis imperfecta syndrome; cone-rod dystrophy and amelogenesis imperfecta
Parent terms: is a cone-rod dystrophy; is a autosomal recessive disease; is a retinitis pigmentosa; is a amelogenesis imperfecta; is a syndrome
